Organism: Mus musculus
Source: Mouse Genome Informatics, Mammalian Phenotype annotations of single-gene genotypes

Genes whose perturbation gives this phenotype (3):
- Col4a1 (collagen, type IV, alpha 1): Col4a1<tm1.1Ics>/Col4a1<tm1.1Ics> PMID:26260163; Col4a1<tm1.1Ics>/Col4a1<+> PMID:26260163
- Ddr1 (discoidin domain receptor family, member 1): Ddr1<tm1Wfv>/Ddr1<tm1Wfv> PMID:15200417
- Mocs2 (molybdenum cofactor synthesis 2): Mocs2<tm1(KOMP)Vlcg>/Mocs2<tm1(KOMP)Vlcg> PMID:27138983

Phenotype: erythrocyturia
presence of red blood cells in the urine
Identifier: MP:0011419
Parent terms: is a hematuria
